Organism: Candidozyma auris
Source: Gene Ontology annotations
Aspect: biological process
Evidence codes: IEA electronic annotation

Genes annotated directly (1):
- B9J08_002848: acts upstream of or within, IEA

Further genes annotated to more specific terms (11):
B9J08_000100, B9J08_001348, B9J08_001824, B9J08_002829, B9J08_003281, B9J08_003424, B9J08_003856, B9J08_003922, B9J08_004369, B9J08_005249, ELM1

GO term: positive regulation of cell cycle G2/M phase transition
Any signaling pathway that activates or increases the activity of a cell cycle cyclin-dependent protein kinase to modulate the switch from G2 phase to M phase of the cell cycle.
Identifier: GO:1902751
Synonyms: up regulation of cell cycle G2/M phase transition; up-regulation of cell cycle G2/M phase transition; upregulation of cell cycle G2/M phase transition
Parent terms: is a positive regulation of cell cycle phase transition; is a regulation of cell cycle G2/M phase transition
Regulates: positively regulates cell cycle G2/M phase transition
Child terms with annotated genes: positive regulation of G2/M transition of mitotic cell cycle (11)
